# BIOCARTA_IGF1MTOR_PATHWAY

Organism: Mus musculus
Source: MSigDB 2026.2.Mm, BioCarta pathways

Skeletal muscle hypertrophy is regulated via AKT/mTOR pathway. Skeletal muscle atrophies with disuse while with increased use and increased load skeletal muscle exhibits hypertrophy, with an increase in the size of existing muscle fibers. One signaling pathway involved in regulating skeletal muscle atrophy and hypertrophy is the AKT/mTOR pathway. The mTOR pathway activity increases in response to muscle activity during hypertrophy and decreases in activity during atrophy. Blocking this pathway genetically or with the mTOR inhibitor rapamycin blocks hypertrophy and genetic activation of the pathway induces hypertrophy. One agent that promotes muscle hypertrophy is the growth factor IGF-1. IGF-1 activates AKT, GSK-3beta and mTOR to promote hypertrophy. In contrast, the calcineurin pathway is not involved in hypertrophy and is down-regulated by agents such as IGF-1 that promote hypertrophy. Calcineurin may modulate other aspects of muscle function such as the development of slow muscle fibers through transcriptional regulation. These pathways lead to regulation of protein translation, with increased translation apparently acting as a key regulatory point in skeletal muscle hypertrophy. Agents such as IGF-1 that stimulate skeletal muscle hypertrophy may provide treatments for muscle atrophy and wasting.

Members (18):
- Eif2s3x (eukaryotic translation initiation factor 2, subunit 3, structural gene X-linked)
- Pdk2 (pyruvate dehydrogenase kinase, isoenzyme 2)
- Igf1r (insulin-like growth factor I receptor)
- Eif2s1 (eukaryotic translation initiation factor 2, subunit 1 alpha)
- Pten (phosphatase and tensin homolog)
- Akt1 (Akt serine/threonine kinase 1)
- Ppp2ca (protein phosphatase 2 (formerly 2A), catalytic subunit, alpha isoform)
- Eif4e (eukaryotic translation initiation factor 4E)
- Inppl1 (inositol polyphosphate phosphatase-like 1)
- Gsk3b (glycogen synthase kinase 3 beta)
- Eif4ebp1 (eukaryotic translation initiation factor 4E binding protein 1)
- Pik3ca (phosphatidylinositol-4,5-bisphosphate 3-kinase catalytic subunit alpha)
- Eif2s2 (eukaryotic translation initiation factor 2 subunit 2 beta)
- Igf1 (insulin-like growth factor 1)
- Mtor (mechanistic target of rapamycin kinase)
- Pdpk1 (3-phosphoinositide dependent protein kinase 1)
- Rps6kb1 (ribosomal protein S6 kinase B1)
- Pik3r1 (phosphoinositide-3-kinase regulatory subunit 1)
